Organism: Homo sapiens
Source: Probes & Drugs

Targets (16):
- KDM4E (lysine demethylase 4E): biochemical pActivity 4.53
- SMN1 (survival of motor neuron 1, telomeric): biochemical pActivity 4.85
- RAB9A (RAB9A, member RAS oncogene family): biochemical pActivity 5.3
- CA7 (carbonic anhydrase 7): biochemical pActivity 5.04
- NPC1 (NPC intracellular cholesterol transporter 1): biochemical pActivity 5.5
- CA9 (carbonic anhydrase 9): biochemical pActivity 5.12
- PHKA2 (phosphorylase kinase regulatory subunit alpha 2): biochemical pActivity 4.6
- POLB (DNA polymerase beta): biochemical pActivity 4.1
- HSD17B10 (hydroxysteroid 17-beta dehydrogenase 10): biochemical pActivity 4.5
- CA12 (carbonic anhydrase 12): biochemical pActivity 4.59
- MAPT (microtubule associated protein tau): biochemical pActivity 4.35
- CA1 (carbonic anhydrase 1): biochemical pActivity 4.67
- CA13 (carbonic anhydrase 13): biochemical pActivity 5.08
- ALDH1A1 (aldehyde dehydrogenase 1 family member A1): biochemical pActivity 4.5
- TP53 (tumor protein p53): biochemical pActivity 4.75
- DYRK1A (dual specificity tyrosine phosphorylation regulated kinase 1A): biochemical pActivity 5.06

Compound: XANTHYLETIN
